Transcription factor: ZNF500 (zinc finger protein 500)
Species: Homo sapiens
Database: ChEA3 tissue library, heart
Content: genes co-expressed with the factor in samples of this tissue

Co-expressed genes (300):
ZDHHC24, MPLKIP, TBC1D24, WDR91, PHLDB3, TUBGCP2, RNF216P1, AKT2, CTD-2192J16.20, TBCCD1, HINFP, USP22, CNP, EME2, FBXO22, EXOSC6, PHRF1, ANAPC5, ZNF324, HPS4, CCNH, DHX8, CAPS, SYAP1, MTFMT,
CACUL1, GTF3C1, DDX19A, SNX21, VMAC, KLHL26, XRRA1, RGS12, SOCS7, HSD17B1, CRCP, GGCX, RNF216, GMPPB, ATG7, LRRC28, PRMT7, SLC29A4, RBM23, TRIM65, LRRC41, ZPR1, MUM1, AMBRA1, C12orf43,
TLCD2, GCN1, TIGD5, CYFIP1, HSCB, AP2A2, TMEM192, NF2, BCAS4, GLG1, ZBTB3, INVS, AP4M1, ANKRD16, POLR1G, STKLD1, ABCC10, LYRM4, APBA3, ALG9, VRK3, JMJD4, SLC12A9, ACTR8, KCNG4,
TBL2, DHRS1, FBXL18, DHX30, CTDP1, DNAJC14, GAK, ANKS3, UIMC1, POLR3D, XYLT2, TTC39B, MOGAT3, LRRC47, ZDHHC7, TIMM29, RBM15B, METTL8, PDCD2, CCNY, PIAS4, ZBED4, HNRNPLL, GPAT4, RETREG2,
EXOC7, SLC35H1, ZKSCAN3, SEC22A, NAA35, APOBEC3D, CEP89, METTL21A, IGHMBP2, DENND1A, NAIF1, MTMR1, WIPF2, CDK13, TBCC, MESD, TRUB2, APC2, BRF1, AKIP1, OSBPL5, GON4L, OGFOD3, SBF1, NAGA,
ULK2, GFOD2, B3GALT6, PPP3CA, PPP1R37, SAMD14, BORCS5, TRMT10B, NOM1, TCTN1, VPS33B, KCNJ14, BBS1, ZNF526, ST3GAL2, TYW2, DHRSX, IP6K1, DDX54, TADA2A, C1orf174, ISY1, GEMIN2, MAPK12, FBXO21,
INTS1, YARS2, ATG12, AAGAB, C6orf120, LCMT2, ALG12, ZNF3, TRIM35, RETREG3, FKBP15, LSM8, TIMM22, VCF1, METTL2A, ACOX3, GSTZ1, PRR3, BUB3, CTC-479C5.12, SCD5, TYSND1, ZNF783, DNAJC18, ZBTB8A,
LRRC14, POLR3H, PRKAR2A, TP53RK, PRPF6, BSDC1, TSEN34, SEC22C, TRAF3IP2, RAB8A, C15orf40, AGFG1, RASA3, SNX19, BLOC1S4, TECPR1, RNF114, SUDS3, FBXO7, DHX16, ZNF7, MYO19, CSNK2B, VPS72, RTL10,
C9orf85, RSPH3, SYS1, BBX, SRD5A1, NOA1, LINC02210, CCDC40, TGFBRAP1, OGG1, HMGXB3, CEP104, SS18, TMCC1, TRAPPC2, MYO9B, HNRNPF, RPUSD2, CLNK, FBXW2, LARS2, NMT2, PDE12, ALKBH4, TMEM183A,
YIPF2, PHAX, BICD2, CLTC, SPCS1, DBR1, OR7E94P, IQCE, POLG, TRAPPC5, DTD2, GPALPP1, HARS1, RTL6, ZNF395, SCYL3, DDX27, AMFR, TMEM39A, POLR2E, LTO1, SLC52A1, LMBR1L, MBD1, STK24,
WDR59, SFXN1, ISG20L2, LRRC57, DDB1, KLC1, PIGM, KLHL9, UGGT1, REXO4, VHL, ATG4B, VARS2, SURF6, ZNF496, SMIM14, GNL1, EFTUD2, ARNT, ALG1, PCDHGA11, FAM193A, HDLBP, C20orf144, CC2D1B,
DDX31, SKIC2, PYCR3, PTGR1, CRYZL1, CDYL, TXNL4A, SMG9, MKRN2, ARID4B, S1PR2, MEGF8, ZNF226, CPNE2, GUSBP5, OTULIN, SLC35D1, MRPL49, UBXN7, TFIP11, AKR7A2, ZMYND8, MAP3K12, PWWP2A, RFT1
